UDP-glucuronosyltransferase 2B7 (UGT2B7)
Therapeutic Target Database, literature-reported target

Gene: ugt3
Synonyms: ugt3; Uridine diphosphate glucuronosyltransferase; UDPGT
Class: Hexosyltransferase
EC number: EC 2.4.1.17
Function: UDPGT is of major importance in the conjugation and subsequent elimination of potentially toxic xenobiotics and endogenous compounds.

Drugs by highest clinical status
Investigative: Autoantibody LKM-3 (inhibitor); ISOLONGIFOLOL (inhibitor)
